Gene list: PMC9538974-JCB 202111137 TableS3.xlsx-AD16 EX527 Down Genes GO BP-Unnamed 117
Species: Homo sapiens
Database: Enrichr library Rummagene signatures
Study: PMC9538974
Set type: gene sets mined from supplementary tables of open-access papers
Resource: https://rummagene.com/

Labelled down (10):
- MDFI (MyoD family inhibitor)
- BRK1 (BRICK1 subunit of SCAR/WAVE actin nucleating complex)
- HECW2 (HECT, C2 and WW domain containing E3 ubiquitin protein ligase 2)
- CTSF (cathepsin F)
- DDIT4L (DNA damage inducible transcript 4 like)
- PEG10 (paternally expressed 10)
- MYPN (myopalladin)
- MCCC2 (methylcrotonyl-CoA carboxylase subunit 2)
- CD55 (CD55 molecule (Cromer blood group))
- ALAS1 (5'-aminolevulinate synthase 1)
